proprioception (GO:0019230)
Rattus norvegicus, miEAA, GO Annotations indirect mature

microRNAs (1):
- rno-miR-132-3p
